Organism: Canis lupus familiaris
Source: Gene Ontology annotations
Aspect: biological process
Evidence codes: IBA biological aspect of ancestor; IEA electronic annotation; ISS sequence or structural similarity

Genes annotated directly (3):
- AR (androgen receptor): acts upstream of, ISS
- HSF4 (heat shock transcription factor 4): involved in, IBA; IEA
- LGALS3 (galectin 3): involved in, IBA; IEA

Genes annotated directly: involved in, IEA (9):
SIAH2, RIPK1, ACVR1, RELA, SCG2, CFLAR, BMP4, ITGAV, HTT

Further genes annotated to more specific terms (28):
IL1B GPX1 MAPK7 EYA4 IFI6 PEA15 UNC5B SFRP2 FGB HMOX1 GATA1 TERT EYA1 GSK3B FAIM2 EYA2 FGG TMBIM1 BRCA1 CSF2 TNF MCL1 RNF34 GDNF SERPINE1
FAIM ARHGEF2 EYA3

GO term: negative regulation of extrinsic apoptotic signaling pathway
Any process that stops, prevents or reduces the frequency, rate or extent of extrinsic apoptotic signaling pathway.
Identifier: GO:2001237
Synonyms: negative regulation of extrinsic apoptotic signalling pathway
Parent terms: is a negative regulation of apoptotic signaling pathway; is a regulation of extrinsic apoptotic signaling pathway
Regulates: negatively regulates extrinsic apoptotic signaling pathway
Child terms with annotated genes: negative regulation of extrinsic apoptotic signaling pathway via death domain receptors (14); negative regulation of extrinsic apoptotic signaling pathway in absence of ligand (14)
